DisGeNET Gene-Disease Associations
Organism: Homo sapiens
Source: Harmonizome
Gene-disease associations sourced from curated repositories, GWAS catalogues, animal models and the scientific literature

Distal Peripheral Sensory Neuropathy: DKK1, GSN, HADHA, HADHB, IBA57, SPG11
  Peripheral sensory neuropathy affecting primarily distal sensation. (Human Phenotype Ontology, HP_0007067)
Neoplasm Of Chest Wall: MME
Buffalo Hump: PRKACA
Deficiency Of Fructokinase: KHK
Bilateral Malignant Neoplasm: PALB2
Cole-Carpenter Syndrome: P4HB, SEC24D
Progressive Familial Heart Block: TNNT2, TRPM4
Single Coronary Artery: WDHD1
Baratela-Scott Syndrome: GGCT, XYLT1
Anhaptoglobinemia: HP, HPR, TXNL4B
Angiostrongyliasis: LGALS2, SIRT1
  A parasitic helminthiasis infectious disease that involves parasitic infection of the intestine, central nervous system and eyes by Angiostrongylus cantonensis or Angiostrongylus costaricensis. (Human Disease Ontology, DOID_0050256)
Interferon Gamma Receptor Deficiency: IFNG, IFNGR1
Carnevale Syndrome: CPAP, CLOCK, COLEC11, MASP1
High Grade Surface Osteosarcoma: RECQL4, TGFB1
Sudden Cardiac Failure: PPA2
Megakaryocytic Neoplasm: FGF2
Non-Functioning Endocrine Neoplasm: INSM1, MCM7
Hepatobiliary Neoplasm: ASPH, TP53
Left Sided Ulcerative Colitis: ICAM1
Localized Primitive Neuroectodermal Tumor: IFNG, PTCH1, SMO, SUFU
Digitorenocerebral Syndrome: BANF1, TBC1D24, UBE3B, USP6
Sticky Platelet Syndrome: F2, F5, GAS6, GP6, PEAR1, PLG
  disease cluster belonging to disease group hematological (Genetic Association Database)
Bile Duct Cancer Resectable: CCND1, CDKN1B, CIB1
Boichis Syndrome: CYS1
Fluoride Poisoning: ATP5F1E, ATP5PO, CDKN2A, GLI1, SHH, SMO
Dermatomyofibroma: COL1A1
Craniopagus: CHD7
Autosomal Recessive Cerebral Atrophy: TMPRSS4
Localized Lipoatrophy: GH1
Metastatic Ewing Sarcoma/Peripheral Primitive Neuroectodermal Tumor: CHGA
